GO term: K63-linked polyubiquitin modification-dependent protein binding
Species: Danio rerio
Database: Gene Ontology annotations
Description: Binding to a protein upon poly-ubiquitination formed by linkages between lysine residues at position 63 in the target protein.
Identifier: GO:0070530
Parent terms: is a polyubiquitin modification-dependent protein binding
Aspect: molecular function
Evidence codes: IBA biological aspect of ancestor; IEA electronic annotation; ISS sequence or structural similarity

Genes annotated directly (9):
- ikbkg (inhibitor of nuclear factor kappa B kinase regulatory subunit gamma): enables, IEA; IBA
- optn (optineurin): enables, IEA; IBA
- otud7b (OTU deubiquitinase 7B): enables, IBA
- rnf168 (ring finger protein 168): enables, ISS
- rnf169 (ring finger protein 169): enables, ISS
- tab2 (TGF-beta activated kinase 1 (MAP3K7) binding protein 2): enables, ISS; IBA
- tnip2 (TNFAIP3 interacting protein 2): enables, IEA
- uimc1 (ubiquitin interaction motif containing 1): enables, IEA
- zranb1b (zinc finger, RAN-binding domain containing 1b): enables, IBA
